Gene list: precocious menopause
Species: Homo sapiens
Database: Harmonizome dataset GWASdb SNP-Phenotype Associations
Link: http://jjwanglab.org/gwasdb/gwasdb2/gwasdb2/go_trait/HP:0100805
Set type: phenotype
Association: gene-phenotype associations by manual GWAS curation
Measurement: genetic association by data aggregation from genome-wide association and other genetic association studies

Genes (43):
MCM8, TMEM150B, UIMC1, HELQ, PRIM1, RHBDL2, PRRC2A, ASH2L, TLK1, POLG, FNDC4, SYCP2L, BRSK1, TDRD3, EXO1, NLRP11, METAP1D, NUSAP1, KPNA3, BANP, PNP, ADGRA2, SLC44A4, TLE4, TRAF3IP2-AS1,
FLJ32955, DYNC1H1, SGIP1, RNF44, VCAN, SHISAL2A, DYNC2H1, DAZAP1, LRRC41, PADI2, MCTP1, NDUFA11, PRKN, WRN, ARHGAP22, PRIMPOL, PRPF31, EGF
